ribonucleoside catabolic process
Homo sapiens, Harmonizome dataset GO Biological Process Annotations 2015

The chemical reactions and pathways resulting in the breakdown of any ribonucleoside, a nucleoside in which purine or pyrimidine base is linked to a ribose (beta-D-ribofuranose) molecule. (Gene Ontology, GO_0042454)

Link: http://amigo.geneontology.org/amigo/term/GO:0042454
Set type: biological process

Genes (23):
- AICDA (activation induced cytidine deaminase)
- CDA (cytidine deaminase)
- ADA2 (adenosine deaminase 2)
- ENTPD4 (ectonucleoside triphosphate diphosphohydrolase 4)
- AMPD3 (adenosine monophosphate deaminase 3)
- MAPDA (N6-Methyl-AMP deaminase)
- PNP (purine nucleoside phosphorylase)
- APOBEC3C (apolipoprotein B mRNA editing enzyme catalytic subunit 3C)
- APOBEC1 (apolipoprotein B mRNA editing enzyme catalytic subunit 1)
- HPRT1 (hypoxanthine phosphoribosyltransferase 1)
- NUDT18 (nudix hydrolase 18)
- APOBEC2 (apolipoprotein B mRNA editing enzyme catalytic subunit 2)
- MLYCD (malonyl-CoA decarboxylase)
- NUDT9 (nudix hydrolase 9)
- AHCY (adenosylhomocysteinase)
- APOBEC3G (apolipoprotein B mRNA editing enzyme catalytic subunit 3G)
- NT5E (5'-nucleotidase ecto)
- PRTFDC1 (phosphoribosyl transferase domain containing 1)
- APOBEC3F (apolipoprotein B mRNA editing enzyme catalytic subunit 3F)
- ENPP4 (ectonucleotide pyrophosphatase/phosphodiesterase 4)
- NUDT7 (nudix hydrolase 7)
- ADA (adenosine deaminase)
- APOBEC3H (apolipoprotein B mRNA editing enzyme catalytic subunit 3H)
